Transcription factor: FOXN4 (forkhead box N4)
Species: Homo sapiens
Database: ChEA3 tissue library, other lower GI
Content: genes co-expressed with the factor in samples of this tissue

Co-expressed genes (300):
PNLDC1, RP11-791G16.4, FANCD2P2, RBMX2P5, RP11-157D18.2, CACNG6, TRBV23-1, AC012493.1, AC104306.1, RP13-824C8.2, CTD-2054N24.1, CTC-559E9.12, OR7E148P, FTH1P23, RP11-259P15.1, RP11-320P11.1, HMGN2P11, RP11-697E2.7, CTB-95D12.1, RPL4P2, PTGIR, RP11-831F12.3, AC087650.1, MYOG, CCDC178,
AMD1P1, RPL19P18, RP3-407E4.4, SHROOM4, ZMYND12, ATP8B3, TEKT3, DDX55P1, RPL29P14, RP11-436H11.1, MAGEB10, SLC4A1APP1, RPSAP76, CLECL1, AL356289.1, AC087163.2, RAG2, RP11-597G23.1, RP11-89K10.2, CTC-260E6.2, TEX11, SYT5, CHRNA9, POM121L8P, RP11-18M17.1,
EFCAB10, CFAP61, AKR1C4, RP11-397E7.4, ENTREP1, OMG, RPL13P2, CFAP46, DCDC2B, SPDEF, VWA5B2, AC007969.5, RNF103-CHMP3, RP11-1084A12.1, CAP2P1, LRCOL1, PRR15, RP11-257K9.8, RP11-467J12.4, NAV2, CFAP74, ATP6V0E1P2, MAPK15, IGLL1, KRT18P18,
ANKRD20A9P, RP11-680G24.4, DRC5, RHPN1, LOC102723475, TMEM31, OVGP1, ZNF692, KCNH3, AC004967.7, AC026248.1, WDR62, SLC24A5, TEX26, HOXB4, RP11-561O4.1, REM2, LRMDA, DUXA, SAXO4, RPL10P5, KLF4P1, RP13-638C3.6, SEPTIN7P1, EPN3,
NPAS3, UBE2V1P2, ENDOG, RP11-175P13.3, SERPINA6, RPL29P2, RPS4XP4, LDLRAD1, RP11-162O14.1, RP11-162O14.2, MT3, NUDT17, RP11-369G6.2, ZMYND10, RP4-730K3.3, GAPDHP23, C6orf52, PLEKHB1, CFAP263, KRT8P45, RP1, MYH7B, DNAH3, STX16-NPEPL1, GPER1,
WBP11P1, HEY2, CREB3L4, CTD-2587H24.4, ARHGEF15, ZDHHC8BP, IL12B, AL353898.1, PMCH, SRARP, EPB41L2, PPP2R3B, MSX1, CFAP119, CFAP65, OTOA, C9orf43, PRDX3P2, FOXJ1, KCNRG, SNTN, FAM120B, KIF19, SOX17, DNAAF8,
AC005682.6, RIBC2, OR5G5P, RSPH4A, AC073900.4, NME9, CTD-2318O12.1, DENND6B, CCDC170, BANF2, ABC13-47656900H15.1, AFF2, RPS17P15, RPS3AP34, TMEM14DP, RPS7P9, RPSAP33, ARL6IP1P3, GARIN6, AC079248.1, BNIP3P6, XXYAC-YRM2136_A.2, CDC27P3, TAL2, ABC7-42391500H16.4,
RWDD4P2, IGHV5-78, RP11-170L3.7, HSPD1P16, AQP7P4, ACTG1P16, TEKT2, CIMAP1D, CEACAMP5, HMGA1P8, RP4-633I8.3, MTND6P25, CCDC24, NUTF2P6, CCNO, WDR38, CALM2P3, PORCN, H1-7, SLC12A3, DNAI1, SLC1A3, RP11-190G13.4, CIMIP2C, CACNG3,
DSG1, ELFN2, DLX6, WNT3A, C10orf67, CFAP77, MEIOSIN, RIBC1, RPL17P43, NCCRP1, TRAV30, CRACR2B, CLEC4GP1, NPTX2, MYO18A, SPAG17, RP11-363H12.1, NANOS3, FBXO40, SLC25A1, PIAS3, DCST2, NT5C1A, GUCY2F, SIAH3,
KNDC1, RP11-492M23.2, PLA2G4E, SP9, RP5-1099C19.2, MNS1, PIERCE1, LONP2, TIPE1, BDH2P1, IFT27, GUSB, NPDC1, AC005077.14, GFRAL, ZNF663P, RP11-200A13.2, CAPSL, TMEM190, MFSD2A, IHH, LENEP, CCDC17, ZNF969P, GGTLC1,
FBXL14, CROCC2, AC004953.1, TUBA4B, METTL23, AC005795.1, AC007041.2, SPA17, CPM, RP3-423B22.5, LRRC46, CFAP298, ROPN1L, ADAMTS13, SPATA12, GLDN, ARMS2, CTD-2063L20.1, RP11-146N23.1, LCN12, RNF133, XAGE3, MUC20P1, SWSAP1, EXTL3,
YJEFN3, RP5-1056L3.3, NSUN5P2, C22orf15, CFHR1, FRMPD2, CCDC146, SYCE2, C1orf141, C2CD4D, RP11-209M4.1, VMAC, RPS7P11, CLXN, CR392000.1, ZNF738, TTC29, KCNG1, AIFM1, DNAAF11, LRRC23, SNX31, SORBS2, ILDR2, RBM22P2
